# positive regulation of neutrophil apoptotic process

Organism: Macaca mulatta
Source: Gene Ontology annotations
Aspect: biological process
Evidence codes: IEA electronic annotation

Any process that activates or increases the frequency, rate, or extent of neutrophil apoptotic process.

Genes annotated directly (3):
- PIK3CD (phosphatidylinositol-4,5-bisphosphate 3-kinase catalytic subunit delta): involved in, IEA
- PIK3CB (phosphatidylinositol-4,5-bisphosphate 3-kinase catalytic subunit beta): involved in, IEA
- ANXA1 (annexin A1): involved in, IEA

Identifier: GO:0033031
Synonyms: up regulation of neutrophil apoptosis; up-regulation of neutrophil apoptosis; upregulation of neutrophil apoptosis
Parent terms: is a positive regulation of immune system process; is a regulation of neutrophil apoptotic process; is a positive regulation of myeloid cell apoptotic process; is a positive regulation of leukocyte apoptotic process
Regulates: positively regulates neutrophil apoptotic process
